# calmodulin-dependent protein phosphatase activity (GO:0033192)

Organism: Rattus norvegicus
Source: miEAA, GO Annotations indirect mature

microRNAs (1):
- rno-miR-499-5p
